Gene set: muscle myosin complex
Species: Homo sapiens
Database: Harmonizome dataset COMPARTMENTS Curated Protein Localization Evidence Scores
Description: A filament of myosin found in a muscle cell of any type. (Gene Ontology, GO_0005859)
Set type: cellular component
Association: protein-cellular component associations by integrating evidence from manual literature curation
Measurement: association by literature curation

Genes (18):
- MYH8 (myosin heavy chain 8)
- MYH7 (myosin heavy chain 7)
- MYH6 (myosin heavy chain 6)
- MYH1 (myosin heavy chain 1)
- MYH2 (myosin heavy chain 2)
- MYH13 (myosin heavy chain 13)
- MYBPC3 (myosin binding protein C3)
- MYH4 (myosin heavy chain 4)
- MYL3 (myosin light chain 3)
- MYL1 (myosin light chain 1)
- MYL9 (myosin light chain 9)
- MYH3 (myosin heavy chain 3)
- MYL6B (myosin light chain 6B)
- MYOM1 (myomesin 1)
- MYH11 (myosin heavy chain 11)
- MYL11 (myosin light chain 11)
- MYL5 (myosin light chain 5)
- TRIM32 (tripartite motif containing 32)
